Organism: Homo sapiens
Source: Enrichr library huMAP
Set type: proteins that physically interact with the named protein or belong to its complex
Resource: http://proteincomplexes.org/

Genes (13):
PALM2AKAP2, ABLIM1, MISP, PPP1CB, LIMA1, PPP1R12A, MYO5A, MYH9, AFAP1, SORBS2, NEXN, ACTG1, MYO18A

Gene list: DBN1
